Regulator: IKBKG (inhibitor of nuclear factor kappa B kinase regulatory subunit gamma)
Organism: Homo sapiens
Source: RegNetwork

Targets (70):
- PRKCQ (protein kinase C theta)
- SRC (SRC proto-oncogene, non-receptor tyrosine kinase)
- HSP90AB1 (heat shock protein 90 alpha family class B member 1)
- IRAK1 (interleukin 1 receptor associated kinase 1)
- RAB11B (RAB11B, member RAS oncogene family)
- TBK1 (TANK binding kinase 1)
- IKBKB (inhibitor of nuclear factor kappa B kinase subunit beta)
- UBB (ubiquitin B)
- BIRC2 (baculoviral IAP repeat containing 2)
- IRF7 (interferon regulatory factor 7)
- CARD11 (caspase recruitment domain family member 11)
- TXLNA (taxilin alpha)
- IRS4 (insulin receptor substrate 4)
- UBE2D3 (ubiquitin conjugating enzyme E2 D3)
- RELA (RELA proto-oncogene, NF-kB subunit)
- AKT2 (AKT serine/threonine kinase 2)
- CHUK (component of inhibitor of nuclear factor kappa B kinase complex)
- HSP90AA1 (heat shock protein 90 alpha family class A member 1)
- FADD (Fas associated via death domain)
- TRAF2 (TNF receptor associated factor 2)
- TRPC4AP (transient receptor potential cation channel subfamily C member 4 associated protein)
- AKT3 (AKT serine/threonine kinase 3)
- CASP10 (caspase 10)
- TAB3 (TGF-beta activated kinase 1 (MAP3K7) binding protein 3)
- MALT1 (MALT1 paracaspase)
- CREBBP (CREB binding lysine acetyltransferase)
- CYLD (CYLD lysine 63 deubiquitinase)
- TNIP2 (TNFAIP3 interacting protein 2)
- AZI2 (5-azacytidine induced 2)
- NFKBIB (NFKB inhibitor beta)
- IRF3 (interferon regulatory factor 3)
- RIPK1 (receptor interacting serine/threonine kinase 1)
- IKBKG (inhibitor of nuclear factor kappa B kinase regulatory subunit gamma)
- TBKBP1 (TBK1 binding protein 1)
- TAB2 (TGF-beta activated kinase 1 (MAP3K7) binding protein 2)
- CASP8 (caspase 8)
- TUBG1 (tubulin gamma 1)
- PPM1B (protein phosphatase, Mg2+/Mn2+ dependent 1B)
- IRS1 (insulin receptor substrate 1)
- MAVS (mitochondrial antiviral signaling protein)
- TRAF3IP2 (TRAF3 interacting protein 2)
- COPS3 (COP9 signalosome subunit 3)
- TNFAIP3 (TNF alpha induced protein 3)
- NFKBIA (NFKB inhibitor alpha)
- TANK (TRAF family member associated NFKB activator)
- ZFAND5 (zinc finger AN1-type containing 5)
- MAP3K8 (mitogen-activated protein kinase kinase kinase 8)
- HSPA1A (heat shock protein family A (Hsp70) member 1A)
- MAP3K14 (mitogen-activated protein kinase kinase kinase 14)
- NFKB1 (nuclear factor kappa B subunit 1)
- RIPK2 (receptor interacting serine/threonine kinase 2)
- TNFRSF1A (TNF receptor superfamily member 1A)
- IRS2 (insulin receptor substrate 2)
- MAP3K7 (mitogen-activated protein kinase kinase kinase 7)
- TRAF6 (TNF receptor associated factor 6)
- CDC37 (cell division cycle 37, HSP90 cochaperone)
- GSK3B (glycogen synthase kinase 3 beta)
- RELB (RELB proto-oncogene, NF-kB subunit)
- CARD8 (caspase recruitment domain family member 8)
- AKT1 (AKT serine/threonine kinase 1)
- RALBP1 (ralA binding protein 1)
- NFKB2 (nuclear factor kappa B subunit 2)
- RNF11 (ring finger protein 11)
- TAB1 (TGF-beta activated kinase 1 (MAP3K7) binding protein 1)
- NFKBIE (NFKB inhibitor epsilon)
- NCOA3 (nuclear receptor coactivator 3)
- HSPA4 (heat shock protein family A (Hsp70) member 4)
- BCL10 (BCL10 immune signaling adaptor)
- MAP3K1 (mitogen-activated protein kinase kinase kinase 1)
- CARD10 (caspase recruitment domain family member 10)
